Gene list: PMC8481886-Table 1.xlsx-A Subsets-Bone Marrow MSC Adipose Tissue MSC MSC
Species: Homo sapiens
Database: Enrichr library Rummagene transcription factors
Study: PMC8481886
Set type: gene sets mined from supplementary tables of open-access papers
Resource: https://rummagene.com/

Genes (28):
HOXD8 CEACAM7 FNDC1 COMP PSG9 MYO1D CEACAM5 BAIAP2L2 TMEM140 PSG3 GREM2 RUNX1T1 CEACAM6 SFRP4 CCN4 PSG7 PSG8 CH25H FAM20A PSG6 NCAM2 CEACAM21 PSG4 ABCC9 PSG1
CEACAM1 ALPL NINJ2
